Organism: Homo sapiens
Source: Enrichr library GTEx Tissues V8 2023
Set type: genes expressed above or below average in a tissue or tissue sample
Resource: https://gtexportal.org/home/

Up-regulated or higher (100):
- ADSL (adenylosuccinate lyase)
- ALDOA (aldolase, fructose-bisphosphate A)
- ANKRD23 (ankyrin repeat domain 23)
- ART1 (ADP-ribosyltransferase 1)
- ASB12 (ankyrin repeat and SOCS box containing 12)
- ASB2 (ankyrin repeat and SOCS box containing 2)
- ASB5 (ankyrin repeat and SOCS box containing 5)
- ASB8 (ankyrin repeat and SOCS box containing 8)
- BIN1 (bridging integrator 1)
- C19orf47 (chromosome 19 open reading frame 47)
- CACNB1 (calcium voltage-gated channel auxiliary subunit beta 1)
- CACNG1 (calcium voltage-gated channel auxiliary subunit gamma 1)
- CACNG6 (calcium voltage-gated channel auxiliary subunit gamma 6)
- CAND2 (cullin associated and neddylation dissociated 2 (putative))
- CHRNA1 (cholinergic receptor nicotinic alpha 1 subunit)
- CHRNB1 (cholinergic receptor nicotinic beta 1 subunit)
- CHRND (cholinergic receptor nicotinic delta subunit)
- CKM (creatine kinase, M-type)
- CMYA5 (cardiomyopathy associated 5)
- COQ8A (coenzyme Q8A)
- CSDE1 (cold shock domain containing E1)
- CYB5R1 (cytochrome b5 reductase 1)
- DCAF6 (DDB1 and CUL4 associated factor 6)
- DUSP13B (dual specificity phosphatase 13B)
- EEF1A2 (eukaryotic translation elongation factor 1 alpha 2)
- ENO3 (enolase 3)
- EYA4 (EYA transcriptional coactivator and phosphatase 4)
- FEM1A (fem-1 homolog A)
- FHL3 (four and a half LIM domains 3)
- JPH1 (junctophilin 1)
- JSRP1 (junctional sarcoplasmic reticulum protein 1)
- KCNA7 (potassium voltage-gated channel subfamily A member 7)
- KCNJ11 (potassium inwardly rectifying channel subfamily J member 11)
- KIF1C (kinesin family member 1C)
- KLHL41 (kelch like family member 41)
- LBX1 (ladybird homeobox 1)
- LMOD3 (leiomodin 3)
- LRRC2 (leucine rich repeat containing 2)
- LRRC30 (leucine rich repeat containing 30)
- MACROD1 (mono-ADP ribosylhydrolase 1)
- MAFA (MAF bZIP transcription factor A)
- MAPK12 (mitogen-activated protein kinase 12)
- MYBPC1 (myosin binding protein C1)
- MYBPC2 (myosin binding protein C2)
- MYH1 (myosin heavy chain 1)
- MYO18A (myosin XVIIIA)
- MYO18B (myosin XVIIIB)
- MYPN (myopalladin)
- NEB (nebulin)
- NFE2L1 (NFE2 like bZIP transcription factor 1)
- NRAP (nebulin related anchoring protein)
- OBSCN (obscurin, cytoskeletal calmodulin and titin-interacting RhoGEF)
- OPTN (optineurin)
- P2RX6 (purinergic receptor P2X 6)
- PDE4DIP (phosphodiesterase 4D interacting protein)
- PFKM (phosphofructokinase, muscle)
- PGM1 (phosphoglucomutase 1)
- PGPEP1L (pyroglutamyl-peptidase I like)
- PHKA1 (phosphorylase kinase regulatory subunit alpha 1)
- PHKG1 (phosphorylase kinase catalytic subunit gamma 1)
- PLCD4 (phospholipase C delta 4)
- POPDC3 (popeye domain cAMP effector 3)
- PPP1R27 (protein phosphatase 1 regulatory subunit 27)
- PRKAG3 (protein kinase AMP-activated non-catalytic subunit gamma 3)
- PROB1 (proline rich basic protein 1)
- PYGM (glycogen phosphorylase, muscle associated)
- RAD23A (RAD23 nucleotide excision repair protein A)
- RAPSN (receptor associated protein of the synapse)
- RNF123 (ring finger protein 123)
- RPUSD4 (RNA pseudouridine synthase D4)
- RTN2 (reticulon 2)
- RYR1 (ryanodine receptor 1)
- SCN4A (sodium voltage-gated channel alpha subunit 4)
- SH3BGR (SH3 domain binding glutamate rich protein)
- SIX1 (SIX homeobox 1)
- SIX4 (SIX homeobox 4)
- SMTNL2 (smoothelin like 2)
- SPTB (spectrin beta, erythrocytic)
- STAC3 (SH3 and cysteine rich domain 3)
- SYPL2 (synaptophysin like 2)
- TCEA3 (transcription elongation factor A3)
- TEAD4 (TEA domain transcription factor 4)
- TMEM233 (transmembrane protein 233)
- TMEM38A (transmembrane protein 38A)
- TMOD4 (tropomodulin 4)
- TNNC2 (troponin C2, fast skeletal type)
- TNNI2 (troponin I2, fast skeletal type)
- TNNT3 (troponin T3, fast skeletal type)
- TRDN (triadin)
- TRIM54 (tripartite motif containing 54)
- TRIM63 (tripartite motif containing 63)
- TRIM72 (tripartite motif containing 72)
- TTN (titin)
- UBE2D4 (ubiquitin conjugating enzyme E2 D4)
- UBR3 (ubiquitin protein ligase E3 component n-recognin 3)
- UCP3 (uncoupling protein 3)
- USP13 (ubiquitin specific peptidase 13)
- USP38 (ubiquitin specific peptidase 38)
- UTP11 (UTP11 small subunit processome component)
- YBX3 (Y-box binding protein 3)

Set: Muscle - Skeletal Male 30-39
